ZFHX4-AS1
Homo sapiens, Enrichr library lncHUB lncRNA Co-Expression

Set type: genes whose expression correlates most with the named gene across public RNA-seq samples
Resource: https://amp.pharm.mssm.edu/lnchub/

Genes (100):
- APBA2 (amyloid beta precursor protein binding family A member 2)
- ASTN1 (astrotactin 1)
- ATP1B2 (ATPase Na+/K+ transporting subunit beta 2)
- BAALC (BAALC binder of MAP3K1 and KLF4)
- CACNA1G (calcium voltage-gated channel subunit alpha1 G)
- CACNG7 (calcium voltage-gated channel auxiliary subunit gamma 7)
- CADM4 (cell adhesion molecule 4)
- CDH10 (cadherin 10)
- CERS1 (ceramide synthase 1)
- CHST10 (carbohydrate sulfotransferase 10)
- CLIP2 (CAP-Gly domain containing linker protein 2)
- CLIP3 (CAP-Gly domain containing linker protein 3)
- CNRIP1 (cannabinoid receptor interacting protein 1)
- CPT1C (carnitine palmitoyltransferase 1C)
- CRMP1 (collapsin response mediator protein 1)
- CTNND2 (catenin delta 2)
- DBX2 (developing brain homeobox 2)
- DCLK2 (doublecortin like kinase 2)
- DENND2A (DENN domain containing 2A)
- DNAJC18 (DnaJ heat shock protein family (Hsp40) member C18)
- DTNA (dystrobrevin alpha)
- EBF3 (EBF transcription factor 3)
- EMILIN3 (elastin microfibril interfacer 3)
- ENPP6 (ectonucleotide pyrophosphatase/phosphodiesterase 6)
- FAM168A (family with sequence similarity 168 member A)
- FEZ1 (fasciculation and elongation protein zeta 1)
- FMN2 (formin 2)
- FOXG1 (forkhead box G1)
- GAREM2 (GRB2 associated regulator of MAPK1 subtype 2)
- GDF1 (growth differentiation factor 1)
- GFAP (glial fibrillary acidic protein)
- GPM6A (glycoprotein M6A)
- GPM6B (glycoprotein M6B)
- GPR173 (G protein-coupled receptor 173)
- HEPACAM (hepatic and glial cell adhesion molecule)
- HEPN1 (hepatocellular carcinoma, down-regulated 1)
- IQCJ-SCHIP1 (IQCJ-SCHIP1 readthrough)
- JAKMIP2 (janus kinase and microtubule interacting protein 2)
- JAM2 (junctional adhesion molecule 2)
- KCNIP1 (potassium voltage-gated channel interacting protein 1)
- LRRC4B (leucine rich repeat containing 4B)
- MAGED4 (MAGE family member D4)
- MAGED4B (MAGE family member D4B)
- MARCKS (myristoylated alanine rich protein kinase C substrate)
- MEOX2 (mesenchyme homeobox 2)
- MIR9-1HG (MIR9-1 host gene)
- MLC1 (modulator of VRAC current 1)
- NCAM1 (neural cell adhesion molecule 1)
- NIM1K (NIM1 serine/threonine protein kinase)
- NLGN2 (neuroligin 2)
- NLGN3 (neuroligin 3)
- NRN1 (neuritin 1)
- OLFM2 (olfactomedin 2)
- PCDHGA1 (protocadherin gamma subfamily A, 1)
- PCDHGA10 (protocadherin gamma subfamily A, 10)
- PCDHGA11 (protocadherin gamma subfamily A, 11)
- PCDHGA12 (protocadherin gamma subfamily A, 12)
- PCDHGA2 (protocadherin gamma subfamily A, 2)
- PCDHGA3 (protocadherin gamma subfamily A, 3)
- PCDHGA4 (protocadherin gamma subfamily A, 4)
- PCDHGA5 (protocadherin gamma subfamily A, 5)
- PCDHGA6 (protocadherin gamma subfamily A, 6)
- PCDHGA7 (protocadherin gamma subfamily A, 7)
- PCDHGA8 (protocadherin gamma subfamily A, 8)
- PCDHGA9 (protocadherin gamma subfamily A, 9)
- PCDHGB1 (protocadherin gamma subfamily B, 1)
- PCDHGB2 (protocadherin gamma subfamily B, 2)
- PCDHGB3 (protocadherin gamma subfamily B, 3)
- PCDHGB4 (protocadherin gamma subfamily B, 4)
- PCDHGB5 (protocadherin gamma subfamily B, 5)
- PCDHGB6 (protocadherin gamma subfamily B, 6)
- PCDHGB7 (protocadherin gamma subfamily B, 7)
- PCDHGC3 (protocadherin gamma subfamily C, 3)
- PCDHGC4 (protocadherin gamma subfamily C, 4)
- PCDHGC5 (protocadherin gamma subfamily C, 5)
- POU3F2 (POU class 3 homeobox 2)
- PPP2R2B (protein phosphatase 2 regulatory subunit Bbeta)
- PRSS35 (serine protease 35)
- PURG (purine rich element binding protein G)
- QKI (QKI, KH domain containing RNA binding)
- RAB41 (RAB41, member RAS oncogene family)
- RFTN2 (raftlin family member 2)
- RFX4 (regulatory factor X4)
- RGMA (repulsive guidance molecule BMP co-receptor a)
- SALL2 (spalt like transcription factor 2)
- SCHIP1 (schwannomin interacting protein 1)
- SEPTIN7 (septin 7)
- SLC1A3 (solute carrier family 1 member 3)
- SYT11 (synaptotagmin 11)
- TCF4 (transcription factor 4)
- TRIL (TLR4 interactor with leucine rich repeats)
- TRIM9 (tripartite motif containing 9)
- TRO (trophinin)
- TTYH1 (tweety family member 1)
- TUBB2B (tubulin beta 2B class IIb)
- VSTM2B (V-set and transmembrane domain containing 2B)
- ZCCHC24 (zinc finger CCHC-type containing 24)
- ZFHX4 (zinc finger homeobox 4)
- ZNF521 (zinc finger protein 521)
- ZNF853 (zinc finger protein 853)
